GO term: export across plasma membrane
Species: Bos taurus
Database: Gene Ontology annotations
Description: The directed movement of some substance from inside of a cell, across the plasma membrane and into the extracellular region.
Identifier: GO:0140115
Parent terms: is a transmembrane transport; is a export from cell
Child terms with annotated genes: amino acid export across plasma membrane (1); sodium ion export across plasma membrane (10); potassium ion export across plasma membrane (4); manganese ion export across plasma membrane (1); zinc export across plasma membrane (1); sulfite export across plasma membrane (1); calcium ion export across plasma membrane (4); xenobiotic detoxification by transmembrane export across the plasma membrane (6)
Aspect: biological process
Evidence codes: IEA electronic annotation

Genes annotated directly: involved in, IEA (6):
ABCC5, ABCG2, SLC22A2, GJA1, SLC27A1, SLC29A4

Further genes annotated to more specific terms (26):
ATP4A, SLC8A2, KCNQ1, ATP1B2, SLC17A3, ATP1A2, SLC47A1, SLC24A4, RALBP1, SLC67A1, SLC38A5, SLC35G1, ATP12A, ATP1B1, ATP4B, KCNH2, TMEM163, SLC30A10, KCNA5, SLC9A1, ATP1A3, SLC47A2, KCNK18, ATP1B3, ATP1A1,
SLC8A1
